# GGCUUUU

Organism: Homo sapiens
Source: miEAA, miRBase Seed family mature

microRNAs (1):
- hsa-miR-3119
